Organism: Drosophila melanogaster
Source: Gene Ontology annotations
Aspect: biological process
Evidence codes: IMP mutant phenotype; TAS traceable author statement

Genes annotated directly (9):
- sdt (stardust): involved in, IMP PMID:11740560; IMP PMID:12900452
- par-6 (par-6): involved in, TAS PMID:14644201
- aPKC (atypical protein kinase C): involved in, TAS PMID:14644201
- kst (karst): involved in, TAS PMID:12500938
- baz (bazooka): involved in, IMP PMID:15479740
- crb (crumbs): involved in, IMP PMID:11850624
- arm (armadillo): involved in, IMP PMID:15479740
- shg (shotgun): involved in, IMP PMID:15479740
- scrib (scribble): involved in, IMP PMID:15611336

GO term: zonula adherens assembly
Assembly of the zonula adherens, a cell-cell adherens junction which forms a continuous belt near the apex of epithelial cells.
Identifier: GO:0045186
Parent terms: is a adherens junction assembly; part of apical junction assembly
